Organism: Homo sapiens
Source: miEAA, GO Annotations indirect mature

microRNAs (7):
- hsa-miR-132-5p
- hsa-miR-4252
- hsa-miR-4679
- hsa-miR-196a-5p
- hsa-miR-1204
- hsa-miR-4701-5p
- hsa-miR-588

microRNA set: regulation of integrin biosynthetic process (GO:0045113)
